Organism: Homo sapiens
Source: ChEA3 tissue library, brain
Content: genes co-expressed with the factor in samples of this tissue

Co-expressed genes (300):
RPL28, ILF3, PTBP1, RPL11, FUS, RPL14, YBX1, RPS17, SLC25A6, UBE2I, RPL10A, KHSRP, NOP53, RPL22, HNRNPUL1, RPS16, RPS23, RPL18, PCBP1, RPL24, H1-10, MARCKSL1, PCBP2, RPL37, TCF3,
PABPC1, RPL12, RPL32, PPDPF, RPS21, RPL13, RPL36, RPSA, NACA, RPL17, RPS2, CTB-63M22.1, RPLP2, RPL30, RPL35, RPL6, CFL1, RPS8, TSPAN18, RPS20, RPS4X, NR2F1, RPS13, RPL7A, RPL27,
HNRNPM, SMARCD1, RP11-621K7.1, ISYNA1, BTF3, ATXN2L, TKT, RPL38, IGF2BP1, RPS26, EIF4A1, RPS29, MDK, RPL35A, RPS10, RALY, RP11-36C20.1, SLC25A3, HMGN1, RPL4, PABPN1, RPL19, LSM4, ANP32B, EEF2,
FAU, RPL13A, HNRNPAB, RP11-452G18.2, RANBP1, MSI1, RPS6, RPS7, AC006386.1, AC012005.1, RPS18, ZNF90, HNRNPD, IGDCC3, FBL, GNB2, RPL31, MACROH2A2, RPS15, PHB2, H3-3A, UBA52, RPL36A-HNRNPH2, DTX4, SMARCA4,
FAM110A, LRRC75A, RPS12, AC018738.2, RPS19, MTA1, ATP5F1AP2, MEX3A, AC090498.1, AC010970.2, RP11-314A20.1, SLC2A1, HNRNPA3, EIF3F, NUCLEOLIN, RP11-864N7.2, ODC1, HMGA1, PRMT1, RP3-476K8.4, RPL8, PTMS, RPL36AL, NR2F2, TMA7,
RPS9, RPL18A, AC016739.2, KDELR1, RPL10, RPL26, LOC102724594, CBX1, SNRPF, RCOR2, GATC, RPS28, MIDN, CTD-2248H3.1, RPS24, H2AX, RPL37A, COX5A, RPL23, SERF2, UBE2S, RPS5, NME2, SF3A2, SRSF9,
HES4, RPS25, BRI3, SERBP1, LMNB2, RPL12P38, AC000089.3, SNRPA, NDUFS6, METRN, RPS27, RPL23A, ZFP36L1, CSNK1E, WIZ, RP11-234N17.1, HINT1, RCN1, RPL17-C18orf32, RPS3, RP11-290O12.1, RPL27A, RACK1, NACA4P, COTL1,
EEF1B2, KHDRBS1, GNAI2, RPL41, SF1, FGFBP3, RPS12P5, RPS4XP22, DOT1L, TYMS, PPP4C, ATF4, MZT2B, HNRNPH3, RPL23AP17, PDAP1, TRIM28, ATP5MG, MKNK2, ANAPC11, CTDNEP1, SRRM2, LIMK2, RPL29, RPL36A,
SF3A1, IDH2, PRELID1, EIF3CL, LMNB1, C1QBP, ZNF423, EFNB1, ANKRD19P, RPLP0P2, CRABP2, CENPV, RPLP1, PBX2, HNRNPA1, RPL5P3, NME4, ZFAND3, AGBL5, YIPF2, RP11-11A9.1, FSCN1, TPT1, PCGF2, RPS28P7,
COX7C, RP11-691N7.6, SF3B4, EIF5AL1, NDUFAF8, SNRPB, NDUFC2-KCTD14, RBM3, RP11-445O16.2, CCNK, GATAD2A, CCR12P, EIF3K, MRPL11, EIF3H, IRX3, PPP1R14B, LOC401913, TRIR, ECEL1P3, POLR2E, SZRD1, SCRIB, SAFB, MIF,
EWSR1, GYPC, TAF10, REPIN1, HCFC1, OR4A11P, RP4-756H11.4, MAMDC4, POLR2L, OR51A9P, HSF1, SOX3, TTYH1, RP11-349G13.2, SNRPFP4, RP11-326C3.4, PSMA7, UQCRH, FASN, GADD45GIP1, PIGL, RPLP0, LRRC3C, SNRPD3, CIMIP2A,
RAD9A, OR7L1P, RP11-11A9.2, SNRPD1, NOTCH3, FBRSL1, LIMD2, POU3F2, RPS26P49, AC073850.6, URM1, CTD-2587H24.4, AC092566.1, UQCRFS1P3, TPSP2, CTA-85E5.7, PRICKLE4, CARHSP1, RLN3, RPL13AP3, SRM, ATP5F1E, CHD4, TRBV23OR9-2, P2RY11

Transcription factor: FOXP4 (forkhead box P4)
